# hematopoietic stem cell differentiation

Organism: Gallus gallus
Source: Gene Ontology annotations
Aspect: biological process
Evidence codes: IEA electronic annotation; ISS sequence or structural similarity

The process in which a relatively unspecialized cell acquires specialized features of a hematopoietic stem cell. A stem cell is a cell that retains the ability to divide and proliferate throughout life to provide progenitor cells that can differentiate into specialized cells.

Genes annotated directly (4):
- LMBR1L (limb development membrane protein 1 like): involved in, IEA
- MLLT3 (MLLT3, super elongation complex subunit): involved in, IEA
- SFRP1 (secreted frizzled related protein 1): involved in, IEA
- UFL1 (UFM1 specific ligase 1): involved in, IEA; ISS

Identifier: GO:0060218
Synonyms: haematopoietic stem cell differentiation; haemopoietic stem cell differentiation; hemopoietic stem cell differentiation
Parent terms: is a hematopoietic progenitor cell differentiation; is a stem cell differentiation
